ZNF461 human tf ARCHS4 coexpression
Homo sapiens, Enrichr library ARCHS4 TFs Coexp

Set type: genes whose expression correlates most with the named gene across public RNA-seq samples
Resource: http://amp.pharm.mssm.edu/archs4

Genes (299):
ABHD18, AC006445.7, AC010132.11, AC010287.1, AC013429.4, AC073065.3, AC110926.4, ADAM29, AKAP9, AL365202.1, ALG14, AMZ2P1, AP006285.1, AP006285.2, AP4S1, ARID4A, ARL17B, ARL3, ASB18, ATP1A4, BBS1, BCLAF3, BP-21201H5.1, C18orf32, C1orf167,
C2orf81, C2orf92, C4orf36, C8orf89, C9orf85, CA5A, CATSPERB, CCDC198, CCDC24, CCDC27, CCDC90B, CCNB3P1, CEACAM22P, CEP85L, CFAP74, CFAP92, CFAP97D1, CHRNA7, CICP27, CLEC4C, CLLU1, CLOCK, CMB9-22P13.1, CMC2, COMMD6,
COX18, COX7B, CRPPA, CSRNP3, CTB-134H23.3, CTC-281F24.3, CTC-425K20.1, CTD-2026D20.3, CTD-2086L14.1, CTD-2521M24.4, DDHD1, DISP2, DOCK8-AS1, DRAXIN, DYNC2LI1, EFCAB11, EFCAB3, ELAVL2, EPM2AIP1, F2RL3, FAM177A1, FAM221A, FAR2P3, FBXO48, FDX1P1,
FGF13, FRMPD1, GRAMD4P3, GTF2IP7, GTF2IRD2, HCAR1, HELB, HERC2P5, HERC2P8, HNRNPA1P40, HNRNPA1P44, HNRNPMP1, HYCC2, IARS2P1, IFT22, IFT81, IL1RAPL1, INPP5B, IZUMO2, KCNG4, KCTD19, KIAA0408, KIF6, KIR3DX1, KLHL33,
KRT18P11, KRT8P44, LCTL, LINC02210, LRRC36, LRRC49, LRRC74B, LRTOMT, LY6G5C, LYPD5, LYRM4, MACROD2, MAGI2, MAP1B, MAP3K13, MBD5, MCF2L2, MCMDC2, MDM4, MDS2, METTL2B, MGAT4C, MGC2752, MISO1, MORN3,
MPLKIP, MRLN, MRPS17P1, MTND4P30, MYCBPAP, NAA16, NEMF, NIM1K, NME2P1, NME6, NPAP1P2, NPFFR1, NYAP2, OLA1P2, ORC4, ORC6, PCBD2, PCDHA10, PCDHA4, PCDHA9, PCDHB1, PCDHB13, PDE11A, PDE4C, PDZD7,
PGBD4, POU3F3, PPIAP3, PRDM5, PSMG4, RAD9B, RNFT2, RP1-34L19.1, RP11-1016B18.1, RP11-1070B7.3, RP11-111M22.2, RP11-1348G14.1, RP11-15G8.1, RP11-210N13.1, RP11-226E21.4, RP11-23E10.4, RP11-256K7.1, RP11-26H16.1, RP11-270M14.1, RP11-307A17.2, RP11-30K9.1, RP11-342L8.2, RP11-364B6.2, RP11-364M6.1, RP11-365O16.5,
RP11-382A20.3, RP11-383G6.4, RP11-386I23.1, RP11-390M11.1, RP11-484L7.2, RP11-520P18.1, RP11-551L14.4, RP11-583F2.1, RP11-586D19.1, RP11-617J18.1, RP11-624J6.2, RP11-722G7.1, RP11-73B8.1, RP11-74M13.4, RP11-77H9.1, RP11-820K3.3, RP11-9D8.1, RP13-198D9.4, RP13-492C18.2, RP13-824C8.2, RP5-1000K24.2, RPAIN, RPL12P6, RPL23AP30, RPL23AP37,
RPL23AP55, RPL34P1, RPL37P15, RPL7P15, RPL9P32, RPS12P21, RPS20P24, RPS24P18, RPS24P6, RPS27P15, RPS3P7, RPS6KA5, RPSAP10, RPSAP43, SENP7, SEPTIN14, SERAC1, SERF1A, SERF1B, SERTAD4BP, SH2D6, SHTN1, SLC25A33, SLC35D4, SLC35E3,
SLC9A4, SPACA6, SRP72P2, SSBP2, STMN1, TCAM1P, TCEANC2, TERF1P3, THAP2, THAP6, TIAM2, TLCD2, TLK2P1, TMEM116, TMEM192, TMEM35A, TMEM68, TPM3P7, TRAPPC2, TRAPPC2B, TRIM73, TSLIG3C, TTC3, UBE2Q2P2, USHBP1,
USP49, VENTXP4, VN1R51P, XKR9, XPNPEP3, YWHAQP5, ZBTB3, ZBTB8B, ZC3H12D, ZC3H8, ZDHHC15, ZKSCAN3, ZNF181, ZNF26, ZNF280D, ZNF320, ZNF382, ZNF397, ZNF417, ZNF419, ZNF506, ZNF556, ZNF557, ZNF566, ZNF568,
ZNF583, ZNF605, ZNF620, ZNF665, ZNF667, ZNF674, ZNF7, ZNF70, ZNF713, ZNF716, ZNF766, ZNF774, ZNF785, ZNF791, ZNF793, ZNF8, ZNF829, ZNF850, ZNF887P, ZNF891, ZNF90P3, ZNF969P, ZNF99, ZNHIT3
